regulation of transmembrane transport
Rattus norvegicus, Gene Ontology annotations

Any process that modulates the frequency, rate or extent of the directed movement of a solute from one side of a membrane to the other.

Identifier: GO:0034762
Synonyms: regulation of membrane transport
Parent terms: is a regulation of cellular process; is a regulation of transport
Regulates: regulates transmembrane transport
Child terms with annotated genes: regulation of long-chain fatty acid import across plasma membrane (7); regulation of D-glucose transmembrane transport (99); regulation of transmembrane transporter activity (60); negative regulation of transmembrane transport (140); positive regulation of transmembrane transport (209); regulation of monoatomic ion transmembrane transport (301); regulation of polyamine transmembrane transport (6); regulation of amino acid transmembrane transport (20); regulation of xenobiotic detoxification by transmembrane export across the plasma membrane (17); regulation of phosphate transmembrane transport (2); regulation of dipeptide transmembrane transport (2)
Aspect: biological process
Further genes annotated only to more specific terms: 474
Evidence codes: IEA electronic annotation

Genes annotated directly (2):
- Cacng1 (calcium voltage-gated channel auxiliary subunit gamma 1): involved in, IEA
- Cacng6 (calcium voltage-gated channel auxiliary subunit gamma 6): involved in, IEA
